# PLAGL2 (PLAG1 like zinc finger 2)

Organism: Homo sapiens
Source: ChEA3 tissue library, heart
Content: genes co-expressed with the factor in samples of this tissue

Co-expressed genes (299):
ZMYM3, HNRNPUL1, BCL9, SDK2, VANGL2, GGA2, CSRP2, MEX3A, SLC30A3, ZC4H2, APEX1, XRCC1, SAP130, TRIM24, KCNC3, HIC2, SRRM1, SEC61A2, NRP2, TP53BP2, SNRNP200, MYOCD, EFNB3, DNMT3A, CTTNBP2,
RNASEH1P1, BRPF3, NLGN3, DCAKD, POM121, AMHR2, TDRP, GLI3, SAMD4B, ATAT1, POM121C, IKZF4, NOL4L, TIMCC, ARID1A, TYMS, NUP214, ATP1B2, CAPRIN1, KDM6B, FOXRED2, SRRM2, COL2A1, ZFHX2, KDM6A,
IGF2BP2, AFF2, AUTS2, ACVR1B, SMARCA4, POTEI, RRM2, GNAS, SIMC1, ZBTB39, TBX4, ALDH7A1, NTF4, NECTIN1, C1orf226, KHDRBS1, FOXP4, AAAS, RP11-175P13.3, CAMSAP1, PRICKLE1, ZNF618, SDK1, NUP210, GYG2,
CHAMP1, TTLL4, RPL6, SRSF2, PAICS, MAT2A, CCNJ, MATCAP1, BTF3L4, TET3, AACSP1, CGNL1, TSPYL3, DCAF7, NEO1, CTNND1, CTPS2, LYPD6, LSM14A, MVB12B, NINL, NONO, YWHAE, CSNK2A2, GDF11,
EPHB2, IRS1, PNN, ATXN7L3B, RBFOX2, LEF1, PBX2, NOS1AP, BMF, USP42, CTCF, CIT, GLI2, DCLRE1B, COLGALT2, CDH3, SENP1, SLC6A2, RNF44, POGK, FERMT1, AADAT, ALX1, NCCRP1, CDK4,
HUNK, POTEF, HMGA2, SCAF4, ASPNAT, HNRNPD, XPO7, NUCLEOLIN, IPO9, GPR19, DNAJC6, NIPSNAP1, PBX1, KIF26B, MSI1, CASP2, ESPL1, EFNA4, KCTD15, KDM1A, HAPLN4, WBP11, TGIF2, PPP1R10, BAZ2A,
PNMA8A, SGPL1, SHROOM2, CCT2, SP1, EZH2, H2AZ1, FOXM1, PRPF8, PATZ1, NCAPH, LARP1, NUCLEOLINP1, STOX1, FOLR1, RNF4, EP400, PLEKHH1, C20orf96, KIF4A, GGT3P, SPPL3, SMC3, CERS1, RFC5,
DUSP12, GTSE1, EDC3, PYGO2, NEMP1, SIN3A, SPDL1, ASXL1, TMTC4, EIF4H, GINS1, ZNF516, ERBB3, FBXL12, SYT10, ZNF592, STRA6, POLE, COPS7B, HMGN1, PARD6G, WNT5A, DYNLL1, CYP2T1P, INTS6L,
RUNX1T1, PTPRD, LSM12P1, MDK, LRRN4, PHGDH, RP11-501C14.7, GPC3, LGI2, ARHGAP42, DDX11, PRR36, SMC1A, MAGEL2, CDCA3, CHERP, DUSP16, FARP1, DPYSL5, YTHDF1, FADS1, TENM4, THPO, MACROH2A2, NCOA6,
FGD1, EPX, FBXO17, E2F8, DPF2, CACHD1, ARHGAP32, CBL, SPSB4, SSBP3, ZNRF3, PAQR6, DRC2, MEIS2, CEP72, CPSF7, DOT1L, GREB1, TANC2, CDC25A, SYNGAP1, CBLN2, IGDCC4, FIGN, ZNF134,
TP53I11, PRIM1, SMARCD1, SRSF6, RCOR1, HASPIN, PCDHA10, KLF2P1, KRT18, SRSF3, MCM6, SIAH3, CBFA2T2, HEATR6, PSTK, OR7E7P, TCERG1, LRRTM1, CNTFR, PCDHB2, MOV10, NUP188, SLC6A16, NELFA, SMARCB1,
RACGAP1, SLBP, CLN6, TIMELESS, NUP62, FAM193A, RTL5, HPX, PLK1, BRD1, SEMA6D, TTI1, GINS2, PIP4K2B, RPL36AP15, ZNF608, ZSCAN25, CBX5, RP11-153M3.1, NOLC1, RPRD2, TCF7L2, HMGXB4, SOX12
